Clearance of dopamine
Rattus norvegicus, Reactome, Enrichment Map gene sets

Identifier: R-RNO-379401.1
Note: members projected from human orthologs

Genes (4):
Comt, Maoa, Slc6a3, Tomt
